Hydrocephalus
Homo sapiens, Enrichr library Rare Diseases AutoRIF Gene Lists

Set type: genes associated with a disease
Resource: https://amp.pharm.mssm.edu/geneshot/

Genes (116):
ABO, ACE, ADA, AFP, AGA, AKT3, ANG, APC, APOE, APP, AQP1, AQP4, ASL, BAD, BCR, BRAF, C2, C3, C7, CA1, CA3, CAD, CASP3, CAST, CCDC88C,
CCS, CD34, CD4, CDC42, CFD, COIL, CRCP, CRP, CRPPA, ENAM, FAS, FGFR2, FGFR3, FH, FLVCR2, FOXC1, FOXJ1, GAN, GARS1, GFAP, GLI3, HMOX1, HP, HRAS, HYDIN,
IDH1, KIT, KY, L1CAM, LPA, MAL, MAPT, MARCO, MBP, MCC, MKI67, MOK, MOS, MPDZ, MSC, MTHFR, MTOR, MYC, NES, NF1, NF2, NOTO, NSF, OLIG2, PALM,
PIK3CA, PIK3R2, PKD1, PKD2, POLE, POMGNT1, POMT1, POMT2, POR, PRKN, PTCH1, PTEN, PTER, PTH, REN, RHO, SACS, SAG, SDHC, SHH, SMAD2, SMARCB1, SMS, SNPH, SOX2,
SRI, STAR, TF, TG, TGFB1, TLE5, TNF, TSC1, TSC2, TTPA, VANGL2, VHL, VIP, WNT1, ZIC1, ZIC4
